Organism: Homo sapiens
Source: Harmonizome dataset GeneRIF Biological Term Annotations
Set type: biological term
Association: gene-biological term associations from literature-supported statements describing functions of genes
Measurement: association by literature curation

Genes (32):
AKT1, CD14, CD209, CDH2, CFH, CFHR1, CLEC7A, CXCL8, CYBB, IFNB1, IL1RN, LTF, MAPK1, MAPK14, MAPK3, MIR132, MUC1, MUC5AC, MYD88, NFKB1, NLRP3, NOD2, PIK3CA, PLD1, PLD2,
PLG, PTX3, SYK, TLR2, TLR3, TLR5, TLR9

Gene list: fumigatus
